Rpd3L-Expanded complex
Danio rerio, Gene Ontology annotations

A protein complex that contains a histone deacetylase and is part of the chromatin remodeling machinery. In Saccharomyces cerevisiae this complex contains the Rpd3p, Sin3p, Ume1p, Pho23p, Sap30p, Sds3p, Cti6p, Rxt2p, Rxt3p, Dep1p, Ume6p, Ash1p, Dot6p, Snt1, Sif2p, Set3p, Hos2p, Tos4p and Tod6p proteins.

Identifier: GO:0070210
Synonyms: Clr6-LE complex
Parent terms: is a histone deacetylase complex; part of nuclear chromosome; part of chromatin
Aspect: cellular component
Evidence codes: IBA biological aspect of ancestor

Genes annotated directly (2):
- kmt2e (lysine methyltransferase 2E): part of, IBA
- setd5 (SET domain containing 5): part of, IBA
